Organism: Homo sapiens
Source: Harmonizome dataset GeneSigDB Published Gene Signatures
Set type: PubMedID
Association: gene-PubMedID associations by PubMedID of publication reporting gene signature
Measurement: association by data aggregation

Genes (26):
- MCL1 (MCL1 apoptosis regulator, BCL2 family member)
- SFRP1 (secreted frizzled related protein 1)
- BCAP31 (B cell receptor associated protein 31)
- PHLDA2 (pleckstrin homology like domain family A member 2)
- MAPK14 (mitogen-activated protein kinase 14)
- DUSP6 (dual specificity phosphatase 6)
- PLAGL1 (PLAG1 like zinc finger 1)
- PSEN1 (presenilin 1)
- MYC (MYC proto-oncogene, bHLH transcription factor)
- TIA1 (TIA1 cytotoxic granule associated RNA binding protein)
- HRK (harakiri, BCL2 interacting protein)
- BNIP1 (BCL2 interacting protein 1)
- PROK2 (prokineticin 2)
- AKT1 (AKT serine/threonine kinase 1)
- PTPN6 (protein tyrosine phosphatase non-receptor type 6)
- IRAK1 (interleukin 1 receptor associated kinase 1)
- SNCA (synuclein alpha)
- HTATIP2 (HIV-1 Tat interactive protein 2)
- PRKCZ (protein kinase C zeta)
- BAG2 (BAG cochaperone 2)
- BAX (BCL2 associated X, apoptosis regulator)
- IKBKG (inhibitor of nuclear factor kappa B kinase regulatory subunit gamma)
- FLI1 (Fli-1 proto-oncogene, ETS transcription factor)
- RUNX3 (RUNX family transcription factor 3)
- MYB (MYB proto-oncogene, transcription factor)
- MRPS30 (mitochondrial ribosomal protein S30)

Set: 16449190-Table1
Study: PMID:16449190
Link: http://genesigdb.org/genesigdb/signaturedetail.jsp?signatureId=16449190-Table1
